Organism: Caenorhabditis elegans
Source: Gene Ontology annotations
Aspect: biological process
Evidence codes: IEA electronic annotation

Genes annotated directly (1):
- ampd-1 (AMP deaminase): involved in, IEA

Further genes annotated to more specific terms (3):
- adk-1 (Adenosine kinase)
- aprt-1 (Adenine phosphoribosyltransferase)
- hprt-1 (Hypoxanthine phosphoribosyltransferase)

GO term: purine ribonucleotide salvage
Any process which produces a purine ribonucleotide from derivatives of it, without de novo synthesis.
Identifier: GO:0106380
Parent terms: is a purine ribonucleotide biosynthetic process; is a purine nucleotide salvage
Child terms with annotated genes: GMP salvage (1); IMP salvage (2); AMP salvage (2)
